Venous Thromboembolism
Homo sapiens, Harmonizome dataset DisGeNET Gene-Phenotype Associations

Obstruction of a vein or VEINS (embolism) by a blood clot ( THROMBUS) in the blood stream. (Experimental Factor Ontology, EFO_0004286)

Link: https://www.disgenet.org/browser/0/1/0/C1861172
Set type: phenotype
Association: gene-phenotype associations curated from genetic association studies
Measurement: genetic association by data aggregation from genome-wide association and other genetic association studies

Genes (349):
A2M, A4GALT, ABCB9, ABL1, ABO, ACAD8, ACCS, ACE, ACE2, ACR, ACSM3, ACSS2, ACTB, ADAM29, ADAMDEC1, ADAMTS13, ADGRB3, ADRA2A, ADRB2, AK4, ALB, ALK, AMBRA1, ANGPT1, ANGPT2,
ANK2, ANTXR2, ANXA5, APC, APEX1, APOM, APP, ARHGEF28, ARMH4, ASPG, ASRGL1, ATP1B1, ATXN7L1, B3GAT2, BCR, BID, BLOC1S2, BLZF1, BRCC3, C1orf198, C4BPA, CACFD1, CALR, CAT, CATSPERB,
CCDC181, CCL2, CCR5, CD14, CD59, CD63, CEACAM3, CEACAM5, CEACAM7, CEBPD, CETP, CHI3L1, CHRM3, CLEC1B, COPZ1, COX7A2L, COX8A, CP, CPB2, CRIP3, CRP, CSF3, CSRP3, CSTPP1, CTSG,
CXCL8, CYP19A1, CYP1A1, CYP1A2, CYP2C9, CYP3A5, CYP4F2, CYP4V2, DHFR, DLC1, DNAAF3, DNAH5, DNAI1, DNAI3, DNAJC6, DNM2, DPP4, EAF2, EBF2, EDN1, EFEMP1, EGF, EGFR, ELK3, ENTPD1,
EPCAM, EPHB1, EPO, EPOR, ERAS, ERCC3, ESR1, EXT1, F10, F11, F12, F13A1, F2, F2R, F3, F5, F7, F8, F9, FAM228A, FBXO15, FCGR3A, FCGR3B, FGA, FGB,
FGF14, FGG, FHDC1, FIRRM, FLOT2, FN1, FNBP4, FOLH1, FTL, FTO, FUNDC2, G3BP1, GAS6, GBGT1, GCA, GFRA1, GP6, GPI, GRK4, GRK5, H3C1, H3C10, H3C11, H3C12, H3C2,
H3C3, H3C4, H3C6, H3C7, H3C8, HABP2, HAMP, HFE, HIC1, HIRA, HMOX1, HP, IDH1, IDH2, IER2, IL10, IL13, IL4, IL4R, IL6, IMPACT, INF2, IQGAP2, ITCH, ITGB1,
ITGB3, ITPR3, JAK2, KBTBD4, KIFAP3, KLK3, KLKB1, KNG1, KRAS, KYAT1, KYAT3, KYNU, LDLR, LEMD3, LEP, LGALS3BP, LPA, LPL, LRP1, LRP4, LRPAP1, LTC4S, LY86, LYST, MARCHF1,
MARK2, MBL2, MGLL, MMP3, MMRN1, MPHOSPH9, MRPL37, MSRA, MTCP1, MTHFR, MTR, MUC16, NAALADL2, NAV2, NCOA6, NDUFS3, NFE2L2, NFKB1, NHS, NLRP2, NME7, NOS3, NR1I2, NT5C2, NT5E,
NUGGC, NUP205, OR10A4, P2RY1, P2RY12, PACC1, PAGR1, PANX1, PAPPA2, PC, PCBD1, PCMTD1, PCSK9, PDPN, PEAR1, PECAM1, PEPD, PGR, PHF21A, PLA1A, PLA2G15, PLA2G1B, PLA2G2A, PLA2G6, PLAT,
PLB1, PLCG2, PLEK, PLG, PLXDC2, PLXNA4, PON1, POU3F1, PPL, PRKCD, PRKCH, PRKN, PROC, PROCR, PROS1, PRTN3, PSD, PSG2, PSMC3, PTH, PTPRJ, PTS, RAN, RAPGEF5, RELN,
REN, RERE, RIMS1, ROS1, RPE65, RPL23, RPL5, RPL9, RSAD2, S100A8, S100A9, SAGE1, SATB1, SBNO1, SCUBE1, SELE, SELP, SELPLG, SERPINA10, SERPINA5, SERPINC1, SERPIND1, SERPINE1, SFXN1, SHBG,
SLC44A2, SLC52A2, SLC5A2, SLC6A2, SMG6, SMUG1, ST3GAL4, STAB2, STX10, SURF4, SV2C, SYT6, TAT, TBC1D5, TC2N, TFPI, TGFB1, TGFB2, TGFB3, THBD, TKTL1, TLR9, TM7SF2, TMBIM4, TMLHE,
TMPRSS11D, TNF, TNFRSF25, TNFSF15, TNFSF4, TP53, TPO, TRIM21, TRPC4AP, TRPM3, TSEN15, TSLIG3A, TSPAN15, TWIST1, VEGFA, VKORC1, VPS51, VWF, WASF1, WWOX, YEATS4, YWHAZ, ZC3H3, ZFPM2
